Organism: Xenopus laevis
Source: Gene Ontology annotations
Aspect: biological process
Evidence codes: IEA electronic annotation; ISS sequence or structural similarity

Genes annotated directly (1):
- lrrc8e.L (leucine rich repeat containing 8 VRAC subunit E L homeolog): acts upstream of or within, ISS

Genes annotated directly: acts upstream of or within, IEA (4):
vdac3.L, vdac2.S, vdac1.L, vdac1.S

Further genes annotated to more specific terms (5):
cftr.L, slc12a1.L, slc12a2.L, slc12a2.S, slc12a3l.S

GO term: monoatomic anion transmembrane transport
The process in which a monoatomic anion is transported across a membrane. Monatomic anions (also called simple anions) are negatively charged ions consisting of exactly one atom.
Identifier: GO:0098656
Synonyms: anion transmembrane transport
Parent terms: is a monoatomic anion transport; is a monoatomic ion transmembrane transport
Child terms with annotated genes: chloride transmembrane transport (5)
